GO term: calmodulin binding
Species: Bos taurus
Database: Gene Ontology annotations
Description: Binding to calmodulin, a calcium-binding protein with many roles, both in the calcium-bound and calcium-free states.
Identifier: GO:0005516
Parent terms: is a protein binding
Aspect: molecular function
Evidence codes: IBA biological aspect of ancestor; IDA direct assay; IEA electronic annotation; IMP mutant phenotype; IPI physical interaction; ISS sequence or structural similarity

Genes annotated directly (11):
- AKT1 (AKT serine/threonine kinase 1): enables, IEA; ISS
- ATP5IF1 (ATP synthase inhibitory factor subunit 1): enables, IDA PMID:16341776
- DRC9 (dynein regulatory complex subunit 9): enables, IEA; ISS
- ENKUR (enkurin, TRPC channel interacting protein): enables, IBA; IEA
- FAS (Fas cell surface death receptor): enables, ISS
- KCNQ3 (potassium voltage-gated channel subfamily Q member 3): enables, ISS; IEA
- MBP (myelin basic protein): enables, IPI with UniProtKB:P0DP23 PMID:19855925; IPI with UniProtKB:P0DP24 PMID:19855925; IPI with UniProtKB:P0DP25 PMID:19855925
- MIP (major intrinsic protein of lens fiber): enables, IMP PMID:23893133
- MYO1D (myosin ID): enables, ISS
- PCP4 (Purkinje cell protein 4): enables, ISS; IBA; IEA
- PPP3CA (protein phosphatase 3 catalytic subunit alpha): enables, IDA PMID:1715244; IBA

Genes annotated directly: enables, IEA (47):
REM1, PHKA2, SLC8A1, MAP6D1, IQGAP1, NRGN, EEF2K, UBR4, CALD1, PHKG2, MYO7A, SLC24A4, IQGAP2, PHKA1, PHKG1, PPP3CB, IQGAP3, AKAP12, DAPK1, CAMSAP2, BASP1, TPRG1L, ADORA2A, SCN5A, MARCKS,
CAMSAP3, AKAP5, ATP2B4, MARCKSL1, KCNN2, CAMK2A, RRAD, CAMSAP1, MAP6, NOS3, TRPV6, NOS2, MYO9B, IQCB1, CAMK2G, MYO3A, NGFR, KCNQ1, CFAP221, KCNN4, PHKB, RYR2

Genes annotated directly: enables, IBA (11):
MAPKAPK3, CAMK1G, MAPKAPK2, CAMK1D, IQCF1, CAMK4, MAPKAPK5, MKNK1, ASPM, PLCB1, GAP43

Genes annotated directly: enables, IEA; IBA (4):
CAMK2D, KCNN1, CAMK2B, KCNN3
